Set: abnormal branching involved in seminal vesicle morphogenesis
Species: Mus musculus (genes given as human orthologs)
Database: Harmonizome dataset MPO Gene-Phenotype Associations
Description: anomaly in the process in which the seminal vesicle is generated and organized in many mammals including mice and humans; in mice, the initial seminal vesicle buds form cane-shaped tubes off of the Wolffian ducts before birth; after birth, the initial tubes develop lateral branches that elongate and often undergo secondary branching morphogenesis; branching morphogenesis is largely complete by 2 weeks of age (Mammalian Phenotype Ontology, MP_0013318)
Link: http://www.informatics.jax.org/searches/Phat.cgi?id=MP:0013318
Set type: phenotype
Association: gene-phenotype associations from phenotyping studies of knockout mice
Measurement: association by various assays depending on phenotype

Genes (4):
FGFR2, GDF7, HOXA13, SAFB
